Gene list: serous cystadenocarcinoma
Species: Homo sapiens
Database: Harmonizome dataset DISEASES Text-mining Gene-Disease Association Evidence Scores
Description: A cystadenocarcinoma that derives_from epithelial cells originating in glandular tissue forming serous lesions. (Human Disease Ontology, DOID_3114)
Set type: disease
Association: gene-disease associations from automated text-mining of biomedical literature
Measurement: association by text-mining

Genes (214):
TP53, WT1, PPP2R1A, BRCA1, RSF1, AMER1, BRCA2, NRAS, NACC1, KRAS, CALB2, PAX8, HRAS, ARID1A, PTEN, ESR1, ERBB2, CDKN2A, PIK3CA, PGR, XPO7, HNF1B, PAX2, KRT7, MSLN,
CLDN3, CCNE1, ANXA4, PTGER4, JCAD, UNC45A, CLDN4, LIMS2, SBK1, WT1-AS, DACH2, LIMS3, TFF3, FBXW7, PTK6, RAB25, OPCML, CTNNB1, CDH1, ENDOU, XPOT, NAGK, NANOG, NTM, AMHR2,
KRT20, GADD45GIP1, NOTCH3, FNTA, EDA2R, PIP, SLC22A16, EPB41L1, NOTCH4, SPOCK2, FSCN1, HMGA2, WFDC2, BUB1, CLDN15, FSCN3, PTGS2, CD86, MSH6, FSCN2, JAG1, PAK1, NDC80, TAF1L, EPCAM,
MSH2, CLDN7, SPON2, KRT5, PANX2, SKIL, RANBP1, ACVR1C, FOLR1, PRKCI, IGF2, NEU4, PCBP1, HOXB8, DOCK4, MIB1, DROSHA, MTOR, HOXB5, MBD2, SMARCA5, MMP2, CCND1, SACS, ST3GAL1,
NFIA, SLC45A3, IGF2BP1, VEGFA, ESR2, SALL4, LZTS1, NFIB, AURKA, SERPINB5, TRIM27, PDCD4, ZBTB17, CHD4, MN1, GYS1, FUT8, EPHB1, NES, AKT1, TLN1, RB1, IGF2BP3, ECT2, MLH1,
PROK1, GAGE1, FKBP10, SCGB2A1, NEU3, PTPA, EFEMP2, NOTCH1, CALM3, CALM2, KRT6B, PDCD5, AURKB, CALM1, CSMD1, PMS2, INHA, MDM2, EIF6, GKN2, CITED2, LMX1A, THBD, RHAG, YWHAB,
NFIC, NFIX, SPA17, SOX2, GAGE12I, DIRAS3, TRIM25, NEU2, ZMYND10, CD207, CDX2, DLC1, MUC4, ARHGDIB, MMP7, PSAT1, HTRA3, TYMP, SPDEF, S100A1, PINX1, MKI67, CCL25, THBS4, ENO3,
MMP16, BRMS1, BRMS1L, SGO1, SFRP1, ZNF217, SATB1, BCAR1, SPP1, CRABP1, BAGE2, ANXA1, DICER1, MUC6, TNXB, EGFR, TBCE, AKT2, TNXA, DYNC1I2, BCAN, MIRLET7B, DDIT4, CALD1, ST3GAL4,
TAF1, POLK, DLG3, PPP5C, AZGP1, PPCS, EHF, PDPN, ABCG2, PSG9, AGR2, DAB2, GADD45G, PPP2CB
